# telomerase catalytic core complex

Organism: Candida albicans SC5314
Source: Gene Ontology annotations
Aspect: cellular component
Evidence codes: IBA biological aspect of ancestor; IGI genetic interaction; IMP mutant phenotype; ISS sequence or structural similarity

The minimal catalytic core of telomerase is a ribonucleoprotein complex composed of a catalytic reverse transcriptase subunit and an RNA subunit that provides the template for telomeric DNA addition.

Genes annotated directly (2):
- TERT (Tertp): part of, IMP PMID:12477797; ISS PMID:11483154; ISS PMID:12477797; IBA
- CR_05370W_A: part of, IGI with CGD:CAL0001791 PMID:17609387

Identifier: GO:0000333
Parent terms: is a telomerase holoenzyme complex; is a transferase complex, transferring phosphorus-containing groups
